# methylmalonic acidemia cblA type

Organism: Mus musculus
Source: Alliance of Genome Resources disease annotations
Evidence codes: IEA electronic annotation

A methylmalonic acidemia characterized by autosomal recessive inheritance, defects in the synthesis of AdoCbl, vitamin B12 therapy responsiveness and that has material basis in homozygous or compound heterozygous mutation in the MMAA gene on chromosome 4q31.

Associated genes (1):
- Mmaa (methylmalonic aciduria (cobalamin deficiency) type A): implicated via orthology, IEA based on MMAA (Hsa)

Identifier: DOID:0060742
Synonyms: cblA methylmalonic acidemia; cobalamin A disease; MACA; methylmalonic acidemia cb1A type; methylmalonic acidemia due to methylmalonyl-CoA mutase deficiency; methylmalonic aciduria (cobalamin deficiency) cblA type
Parent terms: is a methylmalonic acidemia
